Organism: Escherichia coli K-12
Source: Gene Ontology annotations
Aspect: biological process
Evidence codes: EXP inferred from experiment; IBA biological aspect of ancestor; IEA electronic annotation; IMP mutant phenotype

Genes annotated directly (8):
- queF (7-cyano-7-deazaguanine reductase): acts upstream of or within, IMP PMID:15767583 | involved in, IEA; IBA
- queE (putative 7-carboxy-7-deazaguanine synthase QueE): acts upstream of or within, IMP PMID:21502530 | involved in, IBA; IEA
- queA (tRNA preQ1(34) S-adenosylmethionine ribosyltransferase-isomerase): acts upstream of or within, IMP PMID:1706703; IMP PMID:8347586 | involved in, IEA
- queG (epoxyqueuosine reductase): acts upstream of or within, IMP PMID:21502530 | involved in, IEA; IBA
- folE (GTP cyclohydrolase 1): acts upstream of or within, IMP PMID:18931107
- queD (6-carboxy-5,6,7,8-tetrahydropterin synthase): acts upstream of or within, IMP PMID:28208705 | involved in, IBA
- tgt (tRNA-guanine transglycosylase): acts upstream of or within, IMP PMID:6804468 | involved in, IEA
- queC (7-cyano-7-deazaguanine synthase): acts upstream of or within, EXP PMID:16199558 | involved in, IBA; IEA

GO term: tRNA queuosine(34) biosynthetic process
The chemical reactions and pathways resulting in the formation of queuosines, a series of nucleosides found in position 34 of tRNA and having an additional pentenyl ring added via an NH group to the methyl group of 7-methylguanosine. The pentenyl ring may carry other substituents. The wobble nucleoside of the tRNA sequence  (position 34) corresponds to the first position of the anticodon.
Identifier: GO:0008616
Synonyms: queuosine anabolism; queuosine biosynthesis; queuosine biosynthetic process; queuosine formation; queuosine synthesis
Parent terms: is a tRNA wobble guanine modification; is a biosynthetic process
